# LINC02644

Organism: Homo sapiens
Source: Enrichr library lncHUB lncRNA Co-Expression
Set type: genes whose expression correlates most with the named gene across public RNA-seq samples
Resource: https://amp.pharm.mssm.edu/lnchub/

Genes (100):
- LY86 (lymphocyte antigen 86)
- GPR18 (G protein-coupled receptor 18)
- C9orf57 (chromosome 9 open reading frame 57)
- PSMA8 (proteasome 20S subunit alpha 8)
- CORO1A (coronin 1A)
- CCDC28B (coiled-coil domain containing 28B)
- NLRP4 (NLR family pyrin domain containing 4)
- SASH3 (SAM and SH3 domain containing 3)
- CD48 (CD48 molecule)
- C8orf89 (chromosome 8 open reading frame 89)
- HLA-DOB (major histocompatibility complex, class II, DO beta)
- RPS19 (ribosomal protein S19)
- TIPE2 (TNF alpha induced protein 8 like 2)
- PLA2G2D (phospholipase A2 group IID)
- TNFRSF17 (TNF receptor superfamily member 17)
- WAS (WASP actin nucleation promoting factor)
- HMHB1 (histocompatibility minor HB-1)
- CD83 (CD83 molecule)
- PTPRCAP (protein tyrosine phosphatase receptor type C associated protein)
- TSLIG1 (tRNA splicing ligase complex subunit 1)
- ESR2 (estrogen receptor 2)
- MEF2B (myocyte enhancer factor 2B)
- LY9 (lymphocyte antigen 9)
- ANKRD30BL (ankyrin repeat domain 30B like)
- TNFRSF13C (TNF receptor superfamily member 13C)
- BAX (BCL2 associated X, apoptosis regulator)
- POU2AF1 (POU class 2 homeobox associating factor 1)
- ZNF296 (zinc finger protein 296)
- CD180 (CD180 molecule)
- BIK (BCL2 interacting killer)
- TLR9 (toll like receptor 9)
- ABI3 (ABI family member 3)
- SH2B2 (SH2B adaptor protein 2)
- CORO1B (coronin 1B)
- AANAT (aralkylamine N-acetyltransferase)
- LIMD2 (LIM domain containing 2)
- IL4I1 (interleukin 4 induced 1)
- CD79A (CD79a molecule)
- CD72 (CD72 molecule)
- SLC6A16 (solute carrier family 6 member 16)
- ELL3 (elongation factor for RNA polymerase II 3)
- FERMT3 (FERM domain containing kindlin 3)
- ARHGAP25 (Rho GTPase activating protein 25)
- NFKBIE (NFKB inhibitor epsilon)
- OTOF (otoferlin)
- OR4X1 (olfactory receptor family 4 subfamily X member 1)
- CD27 (CD27 molecule)
- IL21R (interleukin 21 receptor)
- LTA (lymphotoxin alpha)
- MAP4K1 (mitogen-activated protein kinase kinase kinase kinase 1)
- SHISAL2A (shisa like 2A)
- BORCS8-MEF2B (BORCS8-MEF2B readthrough)
- FAM194C (family with sequence similarity 194 member C)
- SOWAHD (sosondowah ankyrin repeat domain family member D)
- BATF3 (basic leucine zipper ATF-like transcription factor 3)
- CD79B (CD79b molecule)
- KRTAP23-1 (keratin associated protein 23-1)
- SNX11 (sorting nexin 11)
- KLHL6 (kelch like family member 6)
- LMO2 (LIM domain only 2)
- HMCES (5-hydroxymethylcytosine binding, ES cell specific)
- IRAG2 (inositol 1,4,5-triphosphate receptor associated 2)
- MIXL1 (Mix paired-like homeobox)
- CD19 (CD19 molecule)
- SCIMP (SLP adaptor and CSK interacting membrane protein)
- POU2F2 (POU class 2 homeobox 2)
- PRPSAP2 (phosphoribosyl pyrophosphate synthetase associated protein 2)
- KRTAP19-8 (keratin associated protein 19-8)
- WDR25 (WD repeat domain 25)
- DNAJC5B (DnaJ heat shock protein family (Hsp40) member C5 beta)
- ZNF581 (zinc finger protein 581)
- S1PR2 (sphingosine-1-phosphate receptor 2)
- HLA-DPB1 (major histocompatibility complex, class II, DP beta 1)
- GNGT2 (G protein subunit gamma transducin 2)
- PAX5 (paired box 5)
- IL40 (interleukin 40)
- DTX1 (deltex E3 ubiquitin ligase 1)
- NCF1 (neutrophil cytosolic factor 1)
- GCSAM (germinal center associated signaling and motility)
- RGS13 (regulator of G protein signaling 13)
- PCED1B (PC-esterase domain containing 1B)
- CD22 (CD22 molecule)
- LAPTM5 (lysosomal protein transmembrane 5)
- MS4A1 (membrane spanning 4-domains A1)
- VPREB3 (V-set pre-B cell surrogate light chain 3)
- ST20 (suppressor of tumorigenicity 20)
- BFSP2 (beaded filament structural protein 2)
- LYL1 (LYL1 basic helix-loop-helix family member)
- SHISA8 (shisa family member 8)
- RASL11A (RAS like family 11 member A)
- TLR10 (toll like receptor 10)
- EAF2 (ELL associated factor 2)
- SERPINA9 (serpin family A member 9)
- SEPTIN1 (septin 1)
- KBTBD8 (kelch repeat and BTB domain containing 8)
- CNR2 (cannabinoid receptor 2)
- ZC3H12D (zinc finger CCCH-type containing 12D)
- NCF4 (neutrophil cytosolic factor 4)
- P2RX5 (purinergic receptor P2X 5)
- SMIM20 (small integral membrane protein 20)
